Organism: Homo sapiens
Source: DisGeNET, all sources
Class: Finding

Score 0.1 to 0.3 (12):
- BCS1L (BCS1 ubiquinol-cytochrome c reductase complex chaperone)
- CDH3 (cadherin 3)
- KRT85 (keratin 85)
- LMNA (lamin A/C)
- PEX1 (peroxisomal biogenesis factor 1)
- PEX6 (peroxisomal biogenesis factor 6)
- NECTIN1 (nectin cell adhesion molecule 1)
- ST14 (ST14 transmembrane serine protease matriptase)
- WRN (WRN RecQ like helicase)
- HR (HR lysine demethylase and nuclear receptor corepressor)
- NECTIN4 (nectin cell adhesion molecule 4)
- HEPHL1 (hephaestin like 1)

Disease: Pili Torti
UMLS: C0263491
